Ghosal hematodiaphyseal syndrome
Drosophila melanogaster, Alliance of Genome Resources disease annotations

A syndrome characterized by increased bone density with predominant diaphyseal involvement and aregenerative corticosteroid-sensitive anemia that has material basis in homozygous or compound heterozygous mutation in TBXAS1 on chromosome 7q34.

Identifier: DOID:0112251
Synonyms: diaphyseal dysplasia-anemia syndrome; GHDD; Ghosal Hematodiaphyseal Dysplasia; Ghosal Syndrome; TBXAS1-RELATED CONDITION
Parent terms: is a autosomal recessive disease; is a syndrome; is a osteochondrodysplasia; is a Refractory Anemia
Evidence codes: IEA electronic annotation

Associated genes (1):
- Cyp9f2 (Cytochrome P450 9f2): implicated via orthology, IEA based on TBXAS1 (Hsa)
